Organism: Mus musculus
Source: UniBind robust binding sites
Method: ChIP-seq peaks with a well-placed motif match, within 1000 bases of a transcription start site; from most of the collection's experiments

Genes with a site, most supported first (241):
Slco5a1 Cnot11 Slc9a2 Myo1b Gm37737 1700039I01Rik 4933417E11Rik ENSMUSG00000101522 Mab21l4 B230216N24Rik Celrr Nucks1 ENSMUSG00000100357 Lhx4 Astn1 Gm37559 Rxrg Tomm40l Gm38359 Smyd2 Utrn 9330159F19Rik Gm26564 Gm47927 Popdc3
Gm15934 Gm5040 Gm33035 Gm20609 Uqcc6 Gm40723 ENSMUSG00000087798 Rassf3 Upp1 Adam19 Grm6 ENSMUSG00000085113 Gm23226 Pipox Phf12 Spag9 Hoxb1 Mllt6 Etv4 Gjc1 Axin2 Septin9 ENSMUSG00000112723 Gm35208 Etv1
Gm36971 Gm48653 Plekhh1 Gm47766 Mlh3 Gm47132 Gm20604 D230030E09Rik H3c11 Gm48356 Phactr1 Gm33489 5330429C05Rik Ndufs6 Mrpl36 ENSMUSG00000089972 Fam169a Adamts6 Gpx8 Fhit Gm32307 Anxa11 Gm35217 4930503F20Rik Gm49024
Sh2d4b Gm49256 Tnfrsf19 Gm49131 Gm5089 Ubr5 Enpp2 ENSMUSG00000099295 Gm49241 Mir6392 ENSMUSG00000116350 Prickle1 Gm17349 Rps10-ps2 Mb21d2 Dppa2 Alcam ENSMUSG00000116919 Gm21816 E330011O21Rik Gm49798 ENSMUSG00000085705 Gm5091 Wfikkn1 Gm26885
Pim1 Abcg1 Ebi3 Gm26124 Ttc7 4833418N02Rik Gm26612 1700116H05Rik Gm50091 Ccdc178 Gm24432 Pcdhgc4 A930012L18Rik Ticam2 Slc6a7 Cdx1 Prdx1-ps Gm6252 ENSMUSG00000109530 ENSMUSG00000117699 C330002G04Rik Il33 Dkk1 Slc25a28 BC037704
ENSMUSG00000118369 ENSMUSG00000091457 Dab2ip Nr6a1 Rif1 Gm13593 Scn1a Gm13629 Sp5 ENSMUSG00000086699 6430710C18Rik ENSMUSG00000099302 Trp53bp1 Nphp1 ENSMUSG00000081888 Jag1 Sptlc3 ENSMUSG00000099304 Gm14133 Scrt2 ENSMUSG00000093306 Bpifb5 Myh7b Ppp1r16b Gid8
Dido1 Gm42774 ENSMUSG00000098254 ENSMUSG00000104229 Acp6 Reg4 Vangl1 ENSMUSG00000089916 Dennd2c Dram2 Cept1 ENSMUSG00000105233 Gtf2b ENSMUSG00000085773 Gm11862 Gm11909 Gm12366 Gm12681 Prkaa2 Gm29434 Fblim1 Cnpy1 Lrpap1 Klhl5 Fip1l1
Coq2 Zfp1007 Gm42498 Chchd2 Pdgfa Cped1 Slc35b4 Stmp1 Mkrn1 Gm10244 Trbv12-2 Evx1os Gm43588 Wnt5b Rerg Lmo3 Slc1a5 ENSMUSG00000108374 Akt2 Nphs1os Zfp819 Trpm1 Fam169b ENSMUSG00000086628 Gm44686
ENSMUSG00000108460 Mesp1 4930543E12Rik Far1os Sh2b1 Gm44892 ENSMUSG00000110026 ENSMUSG00000109598 Ifitm1 Gm31135 ENSMUSG00000108941 ENSMUSG00000109582 Tfdp1 Defb1 Gm34099 Hmgxb4 Nlrc5 ENSMUSG00000110489 Has3 Mtss2 Cwf19l2 Sesn3 ENSMUSG00000111330 Gm10701 Pou2f3
Rnf26 Gm26737 Gm49380 Cbl Gm26868 Ddx43 Syncrip Pccb ENSMUSG00000098161 Tfe3 Fundc1 Med12 Taf1 Ogt Prps1 Maged2

Transcription factor: Tcf7l1 (transcription factor 7 like 1 (T cell specific, HMG box))
